Fosphenytoin sodium
Homo sapiens, DSigDB

Evidence: approved drug, PubChem bioassay activity

Targets (10):
- SCN1A (sodium voltage-gated channel alpha subunit 1)
- SCN9A (sodium voltage-gated channel alpha subunit 9)
- SCN7A (sodium voltage-gated channel alpha subunit 7)
- SCN3A (sodium voltage-gated channel alpha subunit 3)
- SCN11A (sodium voltage-gated channel alpha subunit 11)
- SCN8A (sodium voltage-gated channel alpha subunit 8)
- SCN2A (sodium voltage-gated channel alpha subunit 2)
- SCN10A (sodium voltage-gated channel alpha subunit 10)
- SCN5A (sodium voltage-gated channel alpha subunit 5)
- SCN4A (sodium voltage-gated channel alpha subunit 4)
